atrial standstill 1
Xenopus tropicalis, Alliance of Genome Resources disease annotations

A heart conduction disease that is characterized by a transient or permanent absence of electrical and mechanical atrial activity and that has material basis in coinheritance of a variant in the SCN5A gene in combination with a rare connexin-40 genotype.

Identifier: DOID:0080662
Synonyms: Atrial Cardiomyopathy with Heart Block; Atrial Standstill; Atrial Standstill 1, Digenic; ATRST1; familial cardiomyopathy with conduction disturbance
Parent terms: is a autosomal dominant disease; is a heart conduction disease; is a Atrial Dilation and Standstill; is a Heart Block
Evidence codes: IEA electronic annotation

Associated genes (1):
- gja5 (gap junction protein alpha 5): implicated via orthology, IEA based on GJA5 (Hsa)
